stearate biosynthesis
Homo sapiens, HumanCyc, ConsensusPathDB

Genes (13):
SLC27A2 ACOT7 ACSL3 ACSBG1 ACSBG2 ACSL5 ACOT1 ACSL4 ACSL1 ACOT4 ELOVL6 ELOVL1 ACOT2
